GO term: re-entry into mitotic cell cycle
Species: Mus musculus
Database: Gene Ontology annotations
Description: The resumption of the mitotic cell division cycle by cells that were in a quiescent or other non-dividing state.
Identifier: GO:0000320
Parent terms: is a cell cycle process
Aspect: biological process
Evidence codes: IDA direct assay; IMP mutant phenotype; ISO sequence orthology

Genes annotated directly (5):
- Ccnd1 (cyclin D1): acts upstream of or within, IDA PMID:12502791
- Ccnf (cyclin F): acts upstream of or within, IMP PMID:14993286
- Gsk3b (glycogen synthase kinase 3 beta): acts upstream of or within, IDA PMID:12502791
- Myc (Myc proto-oncogene, bHLH transcription factor): involved in, ISO
- Ndp (Norrie disease (pseudoglioma) (human)): acts upstream of or within, IDA PMID:23201751
